Organism: Caenorhabditis elegans
Source: WormEnrichr library Anatomic Associations WormBase 2018
Set type: genes associated with an anatomical structure

Genes (21):
nhr-67 acc-2 bas-1 sox-2 dop-6 unc-17 ace-3 gfi-1 unc-86 ace-2 unc-5 npr-22 nep-1 cat-1 slt-1 ace-4 unc-30 mod-5 cho-1 hst-3.1 C34F6.10

Gene list: RIH(WBbt:0003928)
